# Streptococcal Lymphadenitis Of Swine

Organism: Homo sapiens
Source: Harmonizome dataset DisGeNET Gene-Disease Associations
Set type: disease
Association: gene-disease associations curated from genetic association studies
Measurement: genetic association by data aggregation from genome-wide association and other genetic association studies

Genes (13):
SCLT1, POLE, ALDH3A2, KRT18, MLH1, MRC1, POLD1, IQCB1, NXPH3, NPHP3, WDR19, MSH2, DNAJC13

Link: https://www.disgenet.org/browser/0/1/0/C0275814
